Organism: Sus scrofa
Source: Gene Ontology annotations
Aspect: biological process
Evidence codes: IEA electronic annotation

Genes annotated directly: involved in, IEA (4):
EMILIN1, NEDD4, DAB2IP, PTPN1

GO term: negative regulation of vascular endothelial growth factor receptor signaling pathway
Any process that stops, prevents, or reduces the frequency, rate or extent of vascular endothelial growth factor receptor signaling pathway activity.
Identifier: GO:0030948
Synonyms: down regulation of vascular endothelial growth factor receptor signaling pathway; down-regulation of vascular endothelial growth factor receptor signaling pathway; downregulation of vascular endothelial growth factor receptor signaling pathway; negative regulation of vascular endothelial growth factor receptor signalling pathway; negative regulation of VEGF receptor signaling pathway; negative regulation of VEGF receptor signalling pathway
Parent terms: is a negative regulation of signal transduction; is a regulation of vascular endothelial growth factor receptor signaling pathway; is a negative regulation of cellular response to growth factor stimulus
Regulates: negatively regulates vascular endothelial growth factor receptor signaling pathway
